RNF138
Homo sapiens, Harmonizome dataset Pathway Commons Protein-Protein Interactions

ring finger protein 138, E3 ubiquitin protein ligase. The protein encoded by this gene contains a RING finger, a motif present in a variety of functionally distinct proteins and known to be involved in protein-DNA and protein-protein interactions. Alternatively spliced transcript variants encoding distinct isoforms have been observed. [provided by RefSeq, Jul 2008] (NCBI Entrez Gene Database, 51444)

Link: http://www.ncbi.nlm.nih.gov/gene/51444
Set type: interacting protein
Association: protein-protein associations from low-throughput or high-throughput protein-protein interaction data
Measurement: association by data aggregation

Genes (95):
- AASDHPPT (aminoadipate-semialdehyde dehydrogenase-phosphopantetheinyl transferase)
- AHCYL2 (adenosylhomocysteinase like 2)
- AKAP11 (A-kinase anchoring protein 11)
- ALKBH2 (alkB homolog 2, alpha-ketoglutarate dependent dioxygenase)
- ANKRD17 (ankyrin repeat domain 17)
- APP (amyloid beta precursor protein)
- ATG7 (autophagy related 7)
- C11orf58 (chromosome 11 open reading frame 58)
- CFAP206 (cilia and flagella associated protein 206)
- CHEK1 (checkpoint kinase 1)
- CNN3 (calponin 3)
- COPS5 (COP9 signalosome subunit 5)
- COPS6 (COP9 signalosome subunit 6)
- CSNK2A1 (casein kinase 2 alpha 1)
- CSNK2B (casein kinase 2 beta)
- CTTN (cortactin)
- CWC15 (CWC15 spliceosome associated protein)
- DDX24 (DEAD-box helicase 24)
- DEPDC7 (DEP domain containing 7)
- DMWD (DM1 locus, WD repeat containing)
- DNAJC9 (DnaJ heat shock protein family (Hsp40) member C9)
- ELAVL1 (ELAV like RNA binding protein 1)
- EPB41L3 (erythrocyte membrane protein band 4.1 like 3)
- FARSB (phenylalanyl-tRNA synthetase subunit beta)
- FTO (FTO alpha-ketoglutarate dependent dioxygenase)
- GFM1 (G elongation factor mitochondrial 1)
- GFM2 (GTP dependent ribosome recycling factor mitochondrial GFM2)
- GNPAT (glyceronephosphate O-acyltransferase)
- GPATCH4 (G-patch domain containing 4 (gene/pseudogene))
- GPHN (gephyrin)
- GPN3 (GPN-loop GTPase 3)
- GYS1 (glycogen synthase 1)
- HCFC1 (host cell factor C1)
- HOXB9 (homeobox B9)
- HOXC9 (homeobox C9)
- LARP7 (La ribonucleoprotein 7, transcriptional regulator)
- LNX2 (ligand of numb-protein X 2)
- LRRC1 (leucine rich repeat containing 1)
- MEPCE (methylphosphate capping enzyme)
- MICU1 (mitochondrial calcium uptake 1)
- MRPL15 (mitochondrial ribosomal protein L15)
- MRPL41 (mitochondrial ribosomal protein L41)
- MRPL44 (mitochondrial ribosomal protein L44)
- MRPL58 (mitochondrial ribosomal protein L58)
- MRPL9 (mitochondrial ribosomal protein L9)
- MRPS11 (mitochondrial ribosomal protein S11)
- MRPS16 (mitochondrial ribosomal protein S16)
- MRPS21 (mitochondrial ribosomal protein S21)
- MRPS31 (mitochondrial ribosomal protein S31)
- NRDC (nardilysin convertase)
- NUP188 (nucleoporin 188)
- NUP93 (nucleoporin 93)
- PARK7 (Parkinsonism associated deglycase)
- PARP1 (poly(ADP-ribose) polymerase 1)
- PCBP4 (poly(rC) binding protein 4)
- PDCD2L (programmed cell death 2 like)
- PEX5 (peroxisomal biogenesis factor 5)
- PIN1 (peptidylprolyl cis/trans isomerase, NIMA-interacting 1)
- PLS3 (plastin 3)
- POLR2G (RNA polymerase II subunit G)
- PPM1G (protein phosphatase, Mg2+/Mn2+ dependent 1G)
- PPP2R2C (protein phosphatase 2 regulatory subunit Bgamma)
- PPP2R2D (protein phosphatase 2 regulatory subunit Bdelta)
- PRPF31 (pre-mRNA processing factor 31)
- PSME3IP1 (proteasome activator subunit 3 interacting protein 1)
- QKI (QKI, KH domain containing RNA binding)
- RAD54L2 (RAD54 like 2)
- RANGAP1 (Ran GTPase activating protein 1)
- RNH1 (ribonuclease/angiogenin inhibitor 1)
- RRBP1 (ribosome binding protein 1)
- SART1 (spliceosome associated factor 1, recruiter of U4/U6.U5 tri-snRNP)
- SCRIB (scribble planar cell polarity protein)
- SDE2 (spliceosome associated SDE2)
- SLC5A3 (solute carrier family 5 member 3)
- SLX1B (structure-specific endonuclease subunit SLX1B)
- SLX4 (SLX4 structure-specific endonuclease subunit)
- SMAD1 (SMAD family member 1)
- SMAD4 (SMAD family member 4)
- SMURF1 (SMAD specific E3 ubiquitin protein ligase 1)
- TAF9 (TATA-box binding protein associated factor 9)
- TBC1D4 (TBC1 domain family member 4)
- TCF4 (transcription factor 4)
- TCOF1 (treacle ribosome biogenesis factor 1)
- TGFBR1 (transforming growth factor beta receptor 1)
- TK1 (thymidine kinase 1)
- TRIM8 (tripartite motif containing 8)
- TTLL12 (tubulin tyrosine ligase like 12)
- UBA5 (ubiquitin like modifier activating enzyme 5)
- UBE2D2 (ubiquitin conjugating enzyme E2 D2)
- UBE2D4 (ubiquitin conjugating enzyme E2 D4)
- UBE2K (ubiquitin conjugating enzyme E2 K)
- UBE2O (ubiquitin conjugating enzyme E2 O)
- UBE2W (ubiquitin conjugating enzyme E2 W)
- UBR5 (ubiquitin protein ligase E3 component n-recognin 5)
- ZNF282 (zinc finger protein 282)
